Satb2 (special AT-rich sequence binding protein 2)
Mus musculus, RegNetwork

Targets (31):
Mbd3, Ski, Mta2, Sall1, Mta3, Runx2, Zfp217, Hdac8, Morf4l1, Hdac11, Hdac7, Suds3, Ing2, Csnk2a1, Cbx5, Phf21a, Hdac4, Rbbp7, Gatad2a, Sap30, Hdac10, Hdac2, Hdac1, Hdac6, Hr,
Rbbp4, Phf12, Sap18, Tfcp2l1, Mbd2, Atf4
